CEFTIOFUR
Homo sapiens, Probes & Drugs

Targets (8):
- DACA: inhibitor; drug target
- DACB: inhibitor; drug target
- DACC: inhibitor; drug target
- FTSI: inhibitor; drug target
- MRCA: inhibitor; drug target
- MRCB: inhibitor; drug target
- MRDA: inhibitor; drug target
- SLC22A8 (solute carrier family 22 member 8): cellular pActivity 4.45
